PYROGALLOL
Homo sapiens, Harmonizome dataset DGIdb Drug Targets 2026

A benzenetriol carrying hydroxy groups at positions 1, 2 and 3. (Chemical Entities of Biological Interest Ontology, CHEBI_16164)

Link: https://dgidb.org/results?searchType=drug&searchTerms=PYROGALLOL
Set type: drug
Association: protein-drug associations by data aggregation and curation
Measurement: association by data aggregation

Genes (16):
- ALB (albumin)
- CBFB (core-binding factor subunit beta)
- CA2 (carbonic anhydrase 2)
- RUNX1 (RUNX family transcription factor 1)
- CXCL8 (C-X-C motif chemokine ligand 8)
- ALOX15 (arachidonate 15-lipoxygenase)
- RECQL (RecQ like helicase)
- APEX1 (apurinic/apyrimidinic endodeoxyribonuclease 1)
- HPGD (15-hydroxyprostaglandin dehydrogenase)
- ESR1 (estrogen receptor 1)
- POLK (DNA polymerase kappa)
- ALDH1A1 (aldehyde dehydrogenase 1 family member A1)
- HSD17B10 (hydroxysteroid 17-beta dehydrogenase 10)
- VDR (vitamin D receptor)
- NFE2L2 (NFE2 like bZIP transcription factor 2)
- EHMT2 (euchromatic histone lysine methyltransferase 2)
